# positive regulation of BMP signaling pathway

Organism: Rattus norvegicus
Source: Gene Ontology annotations
Aspect: biological process
Evidence codes: IBA biological aspect of ancestor; IDA direct assay; IEA electronic annotation; ISO sequence orthology; ISS sequence or structural similarity

Any process that activates or increases the frequency, rate or extent of BMP signaling pathway activity.

Genes annotated directly (12):
- Ngly1 (N-glycanase 1): involved in, IBA
- Gata4 (GATA binding protein 4): involved in, IDA PMID:12606287
- Fkbp8 (FKBP prolyl isomerase 8): acts upstream of or within, ISO | involved in, IBA
- Sox11 (SRY-box transcription factor 11): involved in, ISS; IEA; ISO
- Elapor2 (endosome-lysosome associated apoptosis and autophagy regulator family member 2): involved in, IBA; IEA; ISO
- Notch1 (notch receptor 1): involved in, ISS; IEA; ISO
- Kcp (kielin cysteine rich BMP regulator): acts upstream of or within, ISO | involved in, IBA
- Tbx20 (T-box transcription factor 20): acts upstream of, ISO
- Gata6 (GATA binding protein 6): involved in, IDA PMID:12606287
- Hes5 (hes family bHLH transcription factor 5): acts upstream of or within, ISO | involved in, ISS
- Msx1 (msh homeobox 1): acts upstream of or within, ISO | involved in, IEA
- Fbxl15 (F-box and leucine-rich repeat protein 15): involved in, ISS; IEA; ISO

Genes annotated directly: involved in, IEA; ISO (6):
Numa1 Cdh5 Scube3 Gdf2 Gdf5 Ube2o

Genes annotated directly: involved in, ISO (10):
Acvrl1, Ccn1, Crb2, Eng, Ilk, Kdr, Mir140, Mir20a, Rbpj, Smad2

Genes annotated directly: acts upstream of or within, ISO (10):
Ark2c, Gpc3, Hes1, Msx2, Neo1, Notch2, Pelo, Tgfbr3, Twsg1, Vsir

Genes annotated directly: involved in, ISS; ISO (4):
Bmp4 Foxd1 Sulf1 Zfp423

Identifier: GO:0030513
Synonyms: positive regulation of BMP signalling pathway; positive regulation of bone morphogenetic protein signaling pathway; positive regulation of bone morphogenetic protein signalling pathway; up regulation of BMP signaling pathway; up-regulation of BMP signaling pathway; upregulation of BMP signaling pathway
Parent terms: is a regulation of BMP signaling pathway; is a positive regulation of transmembrane receptor protein serine/threonine kinase signaling pathway
Regulates: positively regulates BMP signaling pathway
